GO term: glutathione import into mitochondrion
Species: Danio rerio
Database: Gene Ontology annotations
Description: The process in which glutathione is transported from the cytosol into the mitochondrial matrix.
Identifier: GO:0160007
Parent terms: is a glutathione transmembrane transport
Aspect: biological process
Evidence codes: ISS sequence or structural similarity

Genes annotated directly (1):
- slc25a39 (solute carrier family 25 member 39): involved in, ISS
